# PMC7843016-pone.0246106.s007.docx-2-Vor Up Met Down

Organism: Homo sapiens
Source: Enrichr library Rummagene signatures
Set type: gene sets mined from supplementary tables of open-access papers
Resource: https://rummagene.com/

Labelled up (27):
FAXDC2, GABRA4, SERPINA10, TTLL5, ATP8A1, MRC2, MAN1A1, DNAAF1, JMJD4, MAN1A2, ARG2, CHRM5, ATG3, CTBS, STC1, PHF20L1, GM2A, SGK2, RPS4X, SH2B3, AKAP13, ZBBX, SERPINB9, TSC2, SLC66A3,
EXPH5, MNMIP1

Study: PMC7843016
